Organism: Candida albicans SC5314
Source: Candida Genome Database phenotype annotations

Genes whose perturbation gives this phenotype (1):
- SSK1 (mitogen-activated protein kinase kinase kinase): null, homozygous diploid, classical genetics PMID:14555484

Phenotype: oxidative stress resistance: decreased (potassium superoxide)
Parent terms: is a oxidative stress resistance: decreased
